# post-translational protein targeting to membrane, translocation

Organism: Schizosaccharomyces pombe
Source: Gene Ontology annotations
Aspect: biological process
Evidence codes: IBA biological aspect of ancestor; IEA electronic annotation; ISO sequence orthology

The process in which a protein translocates through the ER membrane posttranslationally.

Genes annotated directly (2):
- ste24 (zinc metalloprotease Ste24): involved in, ISO
- sec66 (translocation subcomplex subunit Sec66): involved in, IEA; IBA

Genes annotated directly: involved in, IBA (5):
sbh1, sec62, sec6102, sss1, sec61

Identifier: GO:0031204
Synonyms: posttranslational protein membrane targeting, translocation; posttranslational protein targeting to membrane, translocation; protein translocation during posttranslational protein targeting to membrane
Parent terms: is a intracellular protein transmembrane transport; part of post-translational protein targeting to endoplasmic reticulum membrane
